Organism: Homo sapiens
Source: Human Phenotype Ontology gene annotations

Genes with this phenotype in their diseases (5):
- C1QTNF5 (C1q and TNF related 5): Late-onset retinal degeneration (ORPHA:67042, occasional)
- GUCY2D (guanylate cyclase 2D, retinal): Leber congenital amaurosis 1 (OMIM:204000)
- PCARE (photoreceptor cilium actin regulator): retinitis pigmentosa 54 (OMIM:613428)
- RP2 (RP2 activator of ARL3 GTPase): retinitis pigmentosa 2 (OMIM:312600, 15/25)
- RPE65 (retinoid isomerohydrolase RPE65): Leber congenital amaurosis 2 (OMIM:204100, 1/13)

Phenotype: Atrophic fundus lesion
Well-defined or diffused area or lesion of loss of normal retinal tissue; this is often illustrated by greyish discoloration of fundus and/or better visible choroidal vasculature on funduscopy.
Identifier: HP:0001099
Synonyms: Fundus atrophy
Parent terms: is a Abnormal fundus morphology
